Organism: Caenorhabditis elegans
Source: Alliance of Genome Resources disease annotations
Evidence codes: IEA electronic annotation

Associated genes (14):
- efn-2 (Ephrin RBD domain-containing protein): marker via orthology, IEA based on Efnb2 (Rno)
- efn-3 (Ephrin RBD domain-containing protein): marker via orthology, IEA based on Efnb2 (Rno)
- efn-4 (Ephrin-4): marker via orthology, IEA based on Efnb2 (Rno)
- lgc-6 (Neurotransmitter-gated ion-channel ligand-binding domain-containing protein): implicated via orthology, IEA based on HTR3A (Hsa)
- lgc-7 (Ligand-Gated ion Channel): implicated via orthology, IEA based on HTR3A (Hsa)
- lgc-8 (Ligand-Gated ion Channel): implicated via orthology, IEA based on HTR3A (Hsa)
- mml-1 (BHLH domain-containing protein;Protein WBSCR14 homolog): implicated via orthology, IEA based on Mlxipl (Mmu)
- pdi-3 (Protein disulfide-isomerase): implicated via orthology, IEA based on Pdia3 (Rno) | marker via orthology, IEA based on Pdia3 (Rno)
- plr-1 (putative E3 ubiquitin-protein ligase plr-1): implicated via orthology, IEA based on RNF43 (Hsa)
- rpsa-1 (Small ribosomal subunit protein uS2): marker via orthology, IEA based on Rpsa (Rno)
- seb-3 (G_PROTEIN_RECEP_F2_4 domain-containing protein): marker via orthology, IEA based on Crhr1 (Rno)
- ser-7 (G-protein coupled receptors family 1 profile domain-containing protein): marker via orthology, IEA based on Htr7 (Rno)
- vab-1 (Ephrin receptor 1): implicated via orthology, IEA based on Ephb2 (Rno) | marker via orthology, IEA based on Ephb2 (Rno)
- vab-2 (Ephrin RBD domain-containing protein): marker via orthology, IEA based on Efnb2 (Rno)

Disease: irritable bowel syndrome
An intestinal disease that is characterized by chronic abdominal pain, discomfort, bloating, and alteration of bowel habits in the absence of any detectable organic cause.
Identifier: DOID:9778
Synonyms: IBD; irritable bowel syndromes; Irritable Colon; mucous colitis
Parent terms: is a syndrome; is a functional colonic disease
